Organism: Homo sapiens
Source: ChEA3 tissue library, hematopoietic
Content: genes co-expressed with the factor in samples of this tissue

Co-expressed genes (300):
ZNF92P1Y, RP11-224P11.1, ZNF699, TLK2, OR5BS1, TEX21P, ZNF736, HMGA1P1, RP11-252I14.2, FAHD1, RP11-274M17.2, RP11-805F19.4, SRMP1, RP13-77O11.8, SSX15P, RP11-100E13.3, KLC2, LONP1, C16orf96, CTC-360G5.8, CTC-563A5.4, SNRPD2P1, YDJC, LHX5, ARF6,
MARK4, TMUB1, AC007327.6, MAGEA9B, ITPKA, RP11-175P19.2, USP10, SPATA19, DENND1B, OPLAH, NOTUM, REEP6, RP11-51F16.9, POLD1, SOHLH1, AC234582.2, ZNF799, GAGE2E, PKP3, FOXL2, SEPTIN5, COLGALT2, GNB1L, STK32B, PYCR1,
ATF5, RP6-186E3.1, ZNF736P10Y, RP11-622O11.5, FLNC, RPS27P26, MTND2P17, HAPLN2, RP11-536L3.4, RUFY4, ABHD11, PAGE4, GJD3, MTND2P23, GRIN2D, MAGEA8, UBE2SP2, RP1-168P16.3, SLC25A1, VARS1, CTAG2, RP1-224A6.8, CCNO, SLC4A2, GAGE2A,
ZNF675, HMGA1, GDF15, RP11-813B8.1, AC010153.3, NR2F6, ZBTB48, TRIB3, MS4A12, CBS, CHAC1, CDC5L, OR51S1, KISS1R, MTND2P26, VCX3B, AMPH, POLR2KP1, KRTAP5-11, KIF12, CDT1, PPP1R14BP5, GAMTP2, HDGFL1, RP11-432M8.16,
CIMAP1D, PRLH, BCAR1P2, BCAR1P1, RP11-63K6.5, POU5F1P2, AC003958.1, KRT41P, CICP2, TIMM9P3, GGTLC1, RP11-272G22.3, DUSP13B, KRTAP20-4, FGF21, CEACAMP7, NFYB, GABRG2, ECI1, RP11-432M24.4, RP1-90J20.10, EEF1GP4, LTBP4, TMEM54, DLX1,
OR6M2P, CTD-2302E22.5, SNX5P1, NKX2-6, PLA2G15, CPZ, RP11-193H5.8, CCDC150, CDC42EP1, OFD1P13Y, B4GALNT2, FAM197Y8, TBC1D32, RP11-357K9.2, MAGEA2B, ICAM5, AMH, HOXB9, LINGO1, RP11-259P6.3, VCX3A, TBX6, ARHGAP39, RAC1P8, RP11-402P6.12,
CBARP, NOS3, PHGDH, SESN2, SYNGR3, UBE2S, MTND3P4, KANK2, PSAT1P2, DVL1, OR4A8, RP11-18B3.2, MTND1P14, THAP12P5, CYP2F2P, AC012078.2, RP11-128B16.5, DDIT4, FDXR, CELSR2, TRIM53BP, RP11-96J15.1, RP11-301G21.1, FOXP4, AARS1,
CPNE7, HMX3, RP11-317P15.6, CES3, IQSEC2, VCX2, CICP23, RP11-733D4.2, TMED8, MAP2K1P1, CT47A11, RNF187, FGFR3, RBM41, RP11-606M12.1, GALNS, MTND2P14, SIX5, MIR1199, SERPINC1, YIF1B, RPL7AP33, CTPS1, RP11-397E7.4, MZT2A,
PXMP4, GALNT7, CACNA1C, ARSDP1, GAGE12F, GAGE12G, ASCC2, ASNS, RPS2, RP11-152F13.10, KCNH2, RAC3, MED15, CCDC116, KCTD21, TNNT1, CLDN19, DNAJA2, NELFA, RPL32P26, AGRN, OR5AZ1P, TMCO2, GBX2, DHX30,
CTSL3P, HSPA8P13, LY6D, FAM197Y2, CTXN1, ABCA9, ARRDC5, AC018738.2, POM121L3P, PGBD1, RP11-432M8.5, LMTK3, OR5AK4P, MROH9, RNF138P2, KRT19P1, RP1-172I22.1, RP11-432M8.2, KRTAP23-1, OR5AC1, RP11-154D9.1, RP11-521P1.1, LRRC30, ACE3P, CTD-2183H9.7,
KB-1090H4.2, ST3GAL2, TRAP1, OR4A19P, TONSL, OR1P1, RP11-460B17.1, KRTAP11-1, CTD-2007F2.1, PPP1R2P5, CTD-2151A2.2, SYPL2, EPN1, KCP, SLC20A1P2, OR5B12, KHSRPP1, OR10H4, NOC2L, KRTAP24-1, IMPA2, ANP32BP2, AC073333.1, SDF2L1, ANGPTL8,
CD164L2, CTD-2515C13.1, LPCAT2BP, RP11-570L14.1, GPR34, RP11-228G3.1, ATP6V0E1, AK3P5, OR5H3P, RP11-417J1.3, RP11-432M8.3, OR10G4, OR4A3P, OR2E1P, AC064853.3, AGGF1P6, AC006499.3, INCENP, GRAMD4P7, IQUB, POLRMTP1, RP11-513O17.1, AC006989.2, CICP18, TRAPPC2P2

Transcription factor: TBPL2 (TATA-box binding protein like 2)
